GO term: synapse pruning
Species: Mus musculus
Database: Gene Ontology annotations
Description: A cellular process that results in the controlled breakdown of synapse. After it starts the process is continuous until the synapse has disappeared.
Identifier: GO:0098883
Synonyms: synapse clearance; synapse disassembly; synapse elimination; synapse removal
Parent terms: is a synapse organization; is a cell junction disassembly
Child terms with annotated genes: complement-mediated synapse pruning (4); excitatory synapse pruning (1)
Aspect: biological process
Evidence codes: EXP inferred from experiment; IDA direct assay; IGI genetic interaction; IMP mutant phenotype

Genes annotated directly (7):
- C1qa (complement component 1, q subcomponent, alpha polypeptide): involved in, IGI with C1qb, C1qc (occurs in frontal cortex; occurs in hippocampal formation) PMID:27033548
- C1qb (complement component 1, q subcomponent, beta polypeptide): involved in, IGI with C1qa, C1qc (occurs in frontal cortex; occurs in hippocampal formation) PMID:27033548
- C1qc (complement component 1, q subcomponent, C chain): involved in, IGI with C1qb, C1qa (occurs in frontal cortex; occurs in hippocampal formation) PMID:27033548
- Casp3 (caspase 3): involved in, IMP PMID:24478350
- Cx3cr1 (C-X3-C motif chemokine receptor 1): involved in, IMP PMID:21778362
- Epha4 (Eph receptor A4): involved in, EXP (occurs in glutamatergic synapse; occurs in hippocampal formation) PMID:12496762; IDA (occurs in glutamatergic synapse; occurs in hippocampal formation) PMID:12496762; IMP (occurs in glutamatergic synapse; occurs in hippocampal formation) PMID:12496762
- Xkr8 (XK related 8): involved in, IMP PMID:37211968

Further genes annotated to more specific terms (3):
C3, Itgam, Trem2
